DENND4A (Homo sapiens): relations recorded in curated interaction databases

DENND4A interacts with ACR (BIND) [PMID 14980218]; AP1B1 (BIND) [PMID 14980218]; ASB3 (IntAct/BioGRID) [PMID 28514442]; ASCC2 (BIND) [PMID 14980218]; ATG16L1 (BioGRID) [PMID 37689310]; ATG9A (BioGRID) [PMID 34369648]; ATP5PO (BIND) [PMID 14980218]; BAGE3 (BIND) [PMID 14980218]; BID (BIND) [PMID 14980218]; BIK (BIND) [PMID 14980218]; BIRC3 (BioGRID) [PMID 30948266]; BRWD1 (BIND) [PMID 14980218]; C1QTNF9 (IntAct/BioGRID) [PMID 23414517]; CALM1 (BioGRID) [PMID 33961781, 35271311]; CALM2 (BioGRID) [PMID 33961781, 35271311]; CALM3 (BioGRID) [PMID 33961781, 35271311]; CAV1 (BioGRID) [PMID 34079125]; CBY1 (IntAct/BioGRID) [PMID 27173435]; CCNF (BioGRID) [PMID 36114006]; CEBPE (IntAct/BioGRID) [PMID 20211142]; CELSR1 (BIND) [PMID 14980218]; CFAP298 (BIND) [PMID 14980218]; CGN (IntAct/BioGRID) [PMID 27173435]; CLK1 (BioGRID) [PMID 26167880]; CRYZL1 (BIND) [PMID 14980218].
DENND4A interacts with CSNK1E (BIND) [PMID 14980218]; CSNK2A1 (BioGRID) [PMID 35271311]; CYB5R3 (BIND) [PMID 14980218]; DCLK1 (IntAct/BioGRID) [PMID 27173435]; DENND1A (IntAct/BioGRID) [PMID 27173435]; DENND4C (IntAct/BioGRID) [PMID 27173435]; DEPDC5 (BIND) [PMID 14980218]; DMC1 (BIND) [PMID 14980218]; DNAJC28 (BIND) [PMID 14980218]; DSCAM (BIND) [PMID 14980218]; EGLN3 (BioGRID) [PMID 26972000]; EIF4E2 (IntAct/BioGRID) [PMID 27173435]; EIF4ENIF1 (BIND) [PMID 14980218]; EP300 (BIND) [PMID 14980218]; EVA1C (BIND) [PMID 14980218]; FBXO7 (BIND) [PMID 14980218]; FLII (BioGRID) [PMID 33961781]; GAL3ST1 (BIND) [PMID 14980218]; GART (BIND) [PMID 14980218]; GET1 (BIND) [PMID 14980218]; GIGYF1 (IntAct/BioGRID) [PMID 27173435]; GPS1 (BIND) [PMID 14980218]; GSK3A (BioGRID) [PMID 36779422]; GSK3B (BioGRID) [PMID 36779422]; HDAC4 (IntAct/BioGRID) [PMID 27173435].
DENND4A interacts with HMGN1 (BIND) [PMID 14980218]; HMOX1 (BIND) [PMID 14980218]; HSCB (IntAct/BioGRID) [PMID 28380382]; HSD17B7P2 (BioGRID) [PMID 33961781]; IFNAR1 (BIND) [PMID 14980218]; IFNGR2 (BIND) [PMID 14980218]; IL10RB (BIND) [PMID 14980218]; INPP5E (IntAct/BioGRID) [PMID 27173435]; INTS13 (IntAct/BioGRID) [PMID 30021884]; ITSN1 (BIND) [PMID 14980218]; KCNJ15 (BIND) [PMID 14980218]; KCTD3 (IntAct/BioGRID) [PMID 27173435]; KIF13B (IntAct/BioGRID) [PMID 27173435]; KRT8 (BioGRID) [PMID 34079125]; KRTAP6-3 (BIND) [PMID 14980218]; KSR1 (IntAct/BioGRID) [PMID 27173435]; LAMTOR1 (BioGRID) [PMID 34079125]; LCA5L (BIND) [PMID 14980218]; LIMA1 (IntAct/BioGRID) [PMID 27173435]; LINC00479 (BIND) [PMID 14980218]; LRFN1 (IntAct/BioGRID) [PMID 27173435]; LYPD4 (IntAct/BioGRID) [PMID 28514442]; MAGI1 (IntAct/BioGRID) [PMID 27173435]; MAP4K4 (BioGRID) [PMID 35271311]; MAST3 (IntAct/BioGRID) [PMID 27173435].
DENND4A interacts with METTL6 (IntAct/BioGRID) [PMID 26186194, 28514442, 33961781]; MIS18A (BIND) [PMID 14980218]; MORC2 (BIND) [PMID 14980218]; MYC (BioGRID) [PMID 32140074]; NCAM2 (BIND) [PMID 14980218]; NEURL4 (IntAct) [PMID 29426014]; NF1 (IntAct/BioGRID) [PMID 27173435]; NRIP1 (BIND) [PMID 14980218]; NRXN1 (HPRD) [PMID 11243866]; NTRK3 (IntAct/BioGRID) [PMID 28514442]; PAXBP1 (BIND) [PMID 14980218]; PCBD1 (IntAct/BioGRID) [PMID 20211142]; PISD (BIND) [PMID 14980218]; PLEKHA4 (BioGRID) [PMID 31091453]; PPARA (BIND) [PMID 14980218]; PPM1H (IntAct/BioGRID) [PMID 27173435]; PPP1CA (HPRD) [PMID 15231748]; PSMG1 (BIND) [PMID 14980218]; PTPRA (IntAct/BioGRID) [PMID 28514442, 33961781]; RAB11A (BioGRID) [PMID 34079125]; RAB27A (HPRD) [PMID 11773082]; RAB35 (BioGRID) [PMID 34079125]; RAB4A (BioGRID) [PMID 34079125]; RAB7A (BioGRID) [PMID 34432599]; RAB9A (BioGRID) [PMID 34079125].
DENND4A interacts with RIGI (BioGRID) [PMID 32513696]; RTKN (IntAct/BioGRID) [PMID 27173435]; S100A2 (BioGRID) [PMID 33961781]; S100P (BioGRID) [PMID 33961781]; SCRN1 (IntAct/BioGRID) [PMID 28514442]; SERTAD1 (IntAct/BioGRID) [PMID 20211142]; SFI1 (BIND) [PMID 14980218]; SFN (IntAct/BioGRID) [PMID 36931259]; SH3PXD2A (IntAct/BioGRID) [PMID 27173435]; SIPA1L1 (IntAct/BioGRID) [PMID 27173435]; SLC37A1 (BIND) [PMID 14980218]; SNAP29 (BIND) [PMID 14980218]; SNRNP70 (IntAct/BioGRID) [PMID 30021884]; SOD1 (BIND) [PMID 14980218]; SRGAP2 (IntAct/BioGRID) [PMID 27173435]; SRSF12 (IntAct/BioGRID) [PMID 27173435]; STX6 (BioGRID) [PMID 34079125]; STX7 (BioGRID) [PMID 34079125]; SUSD2 (BIND) [PMID 14980218]; SYNJ1 (BIND) [PMID 14980218]; TESK2 (IntAct/BioGRID) [PMID 27173435]; TFF1 (BIND) [PMID 14980218]; TIMP3 (BIND) [PMID 14980218]; TLX3 (IntAct/BioGRID) [PMID 20211142]; TMEM50B (BIND) [PMID 14980218].
DENND4A interacts with TOM1 (BIND) [PMID 14980218]; TP73 (BIND) [PMID 12080043]; TSPO (BIND) [PMID 14980218]; UBA1 (BioGRID) [PMID 35271311]; URB1 (BIND) [PMID 14980218]; URB1-AS1 (BIND) [PMID 14980218]; VIRMA (BioGRID) [PMID 29507755]; VPS29 (BioGRID) [PMID 35271311]; VPS35 (BioGRID) [PMID 35271311]; XBP1 (BIND) [PMID 14980218]; XRCC6 (BIND) [PMID 14980218]; YWHAB (IntAct/BioGRID) [PMID 15324660, 17353931, 24255178, 28514442, 33961781, 35271311 and 1 more]; YWHAE (IntAct/BioGRID) [PMID 17979178, 19608861, 35271311, 36931259]; YWHAG (IntAct/BioGRID/HPRD) [PMID 15324660, 17353931, 28514442, 33961781, 35271311, 36931259]; YWHAH (BIND/IntAct/BioGRID) [PMID 14980218, 17979178, 28514442, 33961781, 35271311, 36931259]; YWHAQ (IntAct/BioGRID) [PMID 17353931, 28514442, 33961781, 35271311, 36931259]; YWHAZ (IntAct/BioGRID) [PMID 15161933, 28514442, 33961781, 35271311, 36931259]; ZBTB21 (IntAct/BioGRID) [PMID 27173435]; ZNF638 (IntAct/BioGRID) [PMID 27173435].